Organism: Homo sapiens
Source: miEAA, GO Annotations indirect mature

microRNAs (57):
hsa-miR-10a-5p, hsa-miR-1226-3p, hsa-miR-1237-3p, hsa-miR-1248, hsa-miR-1285-3p, hsa-miR-1470, hsa-miR-148a-3p, hsa-miR-148b-3p, hsa-miR-152-3p, hsa-miR-214-5p, hsa-miR-216a-5p, hsa-miR-216b-5p, hsa-miR-24-3p, hsa-miR-302a-5p, hsa-miR-302c-3p, hsa-miR-3187-5p, hsa-miR-342-5p, hsa-miR-345-5p, hsa-miR-34a-5p, hsa-miR-3622b-5p, hsa-miR-378a-5p, hsa-miR-3945, hsa-miR-4253, hsa-miR-4264, hsa-miR-4284,
hsa-miR-4469, hsa-miR-4667-3p, hsa-miR-4722-3p, hsa-miR-4797-3p, hsa-miR-483-3p, hsa-miR-484, hsa-miR-516a-3p, hsa-miR-516b-3p, hsa-miR-5189-5p, hsa-miR-5193, hsa-miR-520f-3p, hsa-miR-612, hsa-miR-6514-3p, hsa-miR-660-3p, hsa-miR-6727-3p, hsa-miR-6747-3p, hsa-miR-6749-3p, hsa-miR-6778-3p, hsa-miR-6791-3p, hsa-miR-6811-3p, hsa-miR-6817-3p, hsa-miR-6829-3p, hsa-miR-6836-3p, hsa-miR-6847-3p, hsa-miR-6860,
hsa-miR-6862-5p, hsa-miR-6873-3p, hsa-miR-7110-3p, hsa-miR-7162-5p, hsa-miR-9-3p, hsa-miR-942-5p, hsa-miR-98-5p

microRNA set: fructose biosynthetic process (GO:0046370)
